Organism: Caenorhabditis elegans
Source: WormBase anatomy annotations
Further genes annotated only to more specific terms: 427

Genes expressed here: enriched, WBPaper00061651 (99):
acc-1, agr-1, akap-1, aldo-1, ast-1, C15C8.5, C17H12.10, C23H3.9, C30E1.9, C50C3.5, C56G2.4, cab-1, cal-4, cho-1, cpna-5, cwn-2, dap-1, drap-1, eat-16, egl-21, enol-1, F08G5.3, F17C11.11, F22B5.4, F36D4.4,
F40A3.4, F44E5.4, F44E5.5, F46C5.4, F47B10.8, fkh-10, flp-22, flp-5, flp-9, gar-2, gbb-2, glb-18, glr-1, glr-5, gopc-1, H35B03.1, hif-1, hil-2, hsp-110, hsp-16.2, hsp-16.41, ipgm-1, K01F9.2, K09F6.13, kin-1,
kvs-2, lgc-47, lgc-52, lgc-58, lron-5, mab-20, mdt-26, msa-1, ND6, nlp-11, nlp-21, nlp-41, nlp-64, nssp-15, nssp-19, nssp-33, nssp-64, odr-2, oig-1, pccb-1, pde-4, pgal-1, pghm-1, pkc-2, ptrg-1,
R107.5, R12G8.1, rrn-3.1, sbt-1, shl-1, stg-1, sto-5, T02E9.5, tent-5, thoc-2, tsp-7, twk-43, ugt-50, unc-42, unc-53, unc-54, W02C12.2, W05E10.2, xbp-1, Y39E4B.6, Y41C4A.17, zfh-2, ZK265.7, zyx-1

Structure: SMD
Neuron class of four motoneurons, which innervate muscles in the head via NMJs in the nerve ring and also send processes posteriorly down the sub-lateral cords.
Identifier: WBbt:0005353
Parent terms: is a cholinergic neuron; is a nerve ring neuron; is a head motor neuron
Child terms with annotated genes: SMDVR (489); SMDVL (488); SMDDR (493); SMDDL (494)
